Organism: Homo sapiens
Source: ChEA3 tissue library, other lower GI
Content: genes co-expressed with the factor in samples of this tissue

Co-expressed genes (300):
CIRBP CDC37 TCF25 AUP1 SCAMP4 GGA1 EDF1 WDR13 NEIL1 CDK11B FASTK CSNK1D SLC75A1 RHOT2 RUVBL2 CXXC1 HMG20B NUDC CRIP2 GNB2 PSMC5 NR1H2 PRDX5 SPPL2B TUBB4B
DDX27 SELENOW PDAP1 ID3 COASY EMC10 SAP30BP DDX56 PTOV1 COQ4 CIB1 MAN1B1 GMPPB BUD23 E4F1 COX4I1 DDX39A CLASRP RPL27A GMPPA GOLGA2 INTS11 DYNLL1 NAGK CRELD2
FAAP20 SSR4 CDK10 HNRNPM SPSB3 COX7C RBM10 CIAO3 UBXN11 NAPA SPOUT1 PIDD1 COPE RALY FAU PAXX LTBR GPS1 FKBP2 VPS28 BCAP31 DPH1 PRPF6 PPP2R1A XAB2
ABCF1 NMT1 RAD9A COX6A1 HSPBP1 ZNHIT1 TRAPPC5 ARF5 GSTP1 SIGIRR CHMP2A PSMG3 RPS28 EIF1 GUK1 PHYHD1 DYNC2I2 ZFTRAF1 ADAM15 TMEM219 MVB12A COX5B ELOB ARFGAP2 ERICH1
ATP5IF1 FAM234A TPI1 AP4M1 AURKAIP1 SYF2 COX7A2 SHARPIN HSF1 CORO1B NDUFA3 OTUB1 NPDC1 FAM50A INO80B GATD1 GNPTG RPL36AL CISD3 TMA7 NDUFA13 SYTL1 GTF2F1 POLR2I PSMC3
MBD3 MRPL55 SRP14 NARF LYPLA2 BLOC1S1 NELFA SGSM3 RHBDD3 TECR ASPSCR1 C19orf25 EMC3 UQCRQ TUBGCP2 MTG1 UQCR10 CNPY3 ATP5F1D PRKCSH LRWD1 SURF6 TBCA GPR108 PHPT1
RPS15 NDUFB7 ALKBH7 ZNF513 RPL36 ID1 NSUN5 ERP29 SSU72 NRDE2 HINT1 EIF3G GFUS SELENOO TALDO1 HDHD3 MED25 FAM32A EEF1D IFT20 GSTK1 SNRPD3 HMOX2 TPPP3 DHX30
CWC25 NME3 MPND TIMM44 POLRMT CCDC174 DALRD3 RAB13 NDUFS5 BSG ATP5ME PPP1R37 PQBP1 CAPN1 RPS21 SDF2L1 CCDC12 PTPN18 PARK7 EMX2 PRKRIP1 MRPL41 SH3GLB2 CST3 QTRT1
BTF3 CLTA RPL38 ABCB8 NDUFB8 NDUFV3 FKBP8 ATP5MF PFDN5 UQCR11 MAPK9 SF3B2 SMARCA4 MCRS1 TXN2 PSMA7 MRPL28 U2AF1L4 KLHDC4 AKR1A1 OST4 YIPF2 YJU2B TMA16 NMRAL1
TOMM7 DDT POLM UBL5 INO80E NELFE PRR14 UBXN6 GPX4 SELENOS STAP2 HM13 SUGP1 NDUFB11 EIF2S2 WDR45 COX6B1 NDUFA2 SRRT DPP7 KIF22 PET100 SNU13 MRPL57 P4HTM
MDK LONP1 RFX1 TMEM258 CHLSN MRPS5 SH2B1 ROMO1 ATP5MG UBA52 EIF3C ELAVL1 RPL11 YIPF3 APBB3 CIAO2B PSME1 DDRGK1 MIF CFDP1 H2AJ DYNLRB1 LSM7 TMEM175 NOSIP
FASTKD4 MAP2K7 POLR2L ATP6V0B TRMT112 SPACA9 RPL29 H3-3A TRMT1 ATP5MC2 SLC35H1 PFDN6 RRP7A WDR90 TBC1D17 ORAI2 TRUB2 PSMD4 RPS14 MIEN1 CNPY2 COX8A MRPS21 NDUFB10 PTPA

Transcription factor: IRF3 (interferon regulatory factor 3)
